neuroinflammatory
Homo sapiens, Harmonizome dataset GeneRIF Biological Term Annotations

Set type: biological term
Association: gene-biological term associations from literature-supported statements describing functions of genes
Measurement: association by literature curation

Genes (25):
- CX3CR1 (C-X3-C motif chemokine receptor 1)
- ABCG2 (ATP binding cassette subfamily G member 2 (JR blood group))
- HPSE (heparanase)
- APOE (apolipoprotein E)
- TP53 (tumor protein p53)
- CNR2 (cannabinoid receptor 2)
- INPP5D (inositol polyphosphate-5-phosphatase D)
- IL6 (interleukin 6)
- MME (membrane metalloendopeptidase)
- PDYN (prodynorphin)
- MIR155 (microRNA 155)
- IL32 (interleukin 32)
- S100A9 (S100 calcium binding protein A9)
- HMGB1 (high mobility group box 1)
- TAC1 (tachykinin precursor 1)
- PENK (proenkephalin)
- MCAM (melanoma cell adhesion molecule)
- TNF (tumor necrosis factor)
- MMP14 (matrix metallopeptidase 14)
- MAPKAPK2 (MAPK activated protein kinase 2)
- APP (amyloid beta precursor protein)
- MMP9 (matrix metallopeptidase 9)
- PRKAA1 (protein kinase AMP-activated catalytic subunit alpha 1)
- OPRK1 (opioid receptor kappa 1)
- MMP13 (matrix metallopeptidase 13)
